Organism: Homo sapiens
Source: ChEA3 tissue library, breast
Content: genes co-expressed with the factor in samples of this tissue

Co-expressed genes (300):
RNF224, BCAS1, LRATD1, UPK2, UPK3A, GPR15LG, REG4, RARG, MISP, KRT80, BCAS3, KDM5B, ATP9A, SBSN, TUFT1, ADGRG6, IGSF3, LAD1, PGLYRP3, MSX2, SQLE, PTPN13, CPNE3, CYP1A1, CACNG4,
MRPS21P1, MPZL2, CDS1, ATMIN, LYPD3, CRYBG2, TRAFD1, WDR45BP1, MAP3K9, SERINC5, JUP, MYO1B, AC240274.1, DIP2B, COBLL1, HOXC13, FAM110C, ZNF217, CERS2, LY6D, SLC38A1, ESRP2, OVOL1, APH1A, NIPAL2,
CYSRT1, C1orf74, RP3-382I10.7, CDH1, SLC9A2, HEATR6, THEM6, PCDHAC2, STX6, PERP, KLHL12, NECTIN1, TMCC1, KRT16, GSK3B, GTF2I, KRT18, SERPINB13, P2RY2, TOP2B, PPP1R15B, HOMER1, RCC2, NRBP1, SPRR1B,
KLHL36, PCDHGB5, NRCAM, KHNYN, CYP1B1, AQP3, DMRTA1, FAM199X, KIF21A, PRKAB2, IPPK, SACK1B, FZD6, MAPK6, DSP, APPBP2, SMARCD2, GRIP1, ESRP1, RPS6KB1, VAV2, LRP11, NCOA3, CDKN2B, PTPN3,
CYB561D1, EPB41L5, PRMT6, HR, KDF1, FUT9, SGPL1, ANKRD27, KRT89P, KLF5, PRKCZ, RXRA, EXD2, TSPYL1, SPTSSB, CAMSAP2, HACD2, MB21D2, RRM2B, TINCR, PSMD6, ARPP19, HIPK1, DSG3, TMEM79,
AP4E1, LNX2, ADGRF4, AP1G1, TBX2, ZNF687, TBC1D30, TRIM37, LRRC1, CAMSAP1, CDH3, IVL, VANGL1, TM7SF3, CDC42SE1, ZNF512B, GPR87, UPK3B, PIEZO1, IL17D, TUBA5P, CMTR2, ASCC3, LPCAT1, TRIM16,
PCDHA11, DSC3, HECTD1, SMKR1, BAMBI, UBFD1, IRF6, ZNF12, DCTN5, GRHL2, TRUB1, DYRK2, SACK1H, SLC67A2, CLDN9, RBAK, DYNLL2, ADRA2C, PPM1D, SETDB1, TDRKH, SLC9A1, SLC44A1, AREL1, CNOT11,
SYTL2, NMD3, EIF3C, GALNT3, EMB, UPK1A, MED13, CSTA, PIP4K2C, KRT18P28, P2RX2, PKP1, SDC1, ZNF572, ZDHHC20, MTA2, KRT8, POLR1B, KHSRPP1, ATXN1L, LRATD2, SH3YL1, HMGCR, ZBTB6, SELENOI,
SPATA2L, FXYD3, ZDHHC23, LSS, SULF2, AMIGO1, SMG8, TGM1, RRN3, PTGFRN, GTF3C1, USP43, CYP51A1, KDM4A, CSDE1, CHMP1A, S100A11, RAB15, LXN, XPR1, RGS9BP, LEMD3, ADAMTS19, OSGIN2, FAM91A1,
SLC35C1, SLC35A1, CAND1, SLC49A4, CDC50B, MAP7, PIP5K1A, GSKIP, TDG, TMEM117, NRAS, AKT1, GTF2IP4, PKP3, TMOD3, TJP1, TXNRD3, CDYL2, USP32, HES2, INTS2, BTBD7, GJB5, LGALS3, FLVCR2,
PALB2, TRIM29, RNF139, GJB2, TRAPPC10, ITGB4, MYH14, MREG, CCNJ, C1orf116, GAPVD1, FAM171B, NBN, SERPINB5, ELOVL4, EXOC6B, AC112229.1, PSPC1, DHCR7, RAB25, SCYL2, ZNF398, ZNF287, CCNT1, PI4KB,
SLC38A2, BNC1, ZSCAN32, GPHRB, WASL, PSEN1, LMTK2, ORC5, FEM1B, VAPB, SLC34A3, PPL, DOLPP1, HARS2, KCTD11, FAM86HP, CLCA2, BAZ1A, DHX32, NHSL3, ERMP1, UBR3, UNC119B, KRT6A, LTB4R2

Transcription factor: GRHL3 (grainyhead like transcription factor 3)
